Organism: Mus musculus
Source: TransmiR v3, literature

Activated microRNAs (3):
- mmu-mir-183: PMID 26458334
- mmu-mir-96: PMID 26458334
- mmu-mir-182: B220 B cells, ChIP, Luciferase reporter assay; PMID 30674954, 26458334

Transcription factor: Junb (jun B proto-oncogene, AP-1 transcription factor subunit)
